Organism: Macaca mulatta
Source: Gene Ontology annotations
Aspect: biological process
Evidence codes: IBA biological aspect of ancestor; IEA electronic annotation

Genes annotated directly (3):
- LOC697670 (endosome/lysosome-associated apoptosis and autophagy regulator 1): involved in, IBA
- ANXA2 (annexin A2): involved in, IEA
- LOC700142 (endosome/lysosome-associated apoptosis and autophagy regulator 1): involved in, IBA

Further genes annotated to more specific terms (25):
- ATG2A (autophagy related 2A)
- ATM (ATM serine/threonine kinase)
- CHEK2 (checkpoint kinase 2)
- GABARAP (GABA type A receptor-associated protein)
- GRN (granulin precursor)
- LRSAM1 (leucine rich repeat and sterile alpha motif containing 1)
- MCOLN1 (mucolipin TRP cation channel 1)
- MOAP1 (modulator of apoptosis 1)
- PIP4K2A (phosphatidylinositol-5-phosphate 4-kinase type 2 alpha)
- PIP4K2B (phosphatidylinositol-5-phosphate 4-kinase type 2 beta)
- PIP4K2C (phosphatidylinositol-5-phosphate 4-kinase type 2 gamma)
- PPP3CB (protein phosphatase 3 catalytic subunit beta)
- RAB3GAP1 (RAB3 GTPase activating protein catalytic subunit 1)
- RAB3GAP2 (RAB3 GTPase activating non-catalytic protein subunit 2)
- RALB (RAS like proto-oncogene B)
- SH3GLB1 (SH3 domain containing GRB2 like, endophilin B1)
- SNX18 (sorting nexin 18)
- SNX30 (sorting nexin family member 30)
- SNX4 (sorting nexin 4)
- SNX7 (sorting nexin 7)
- STING1 (stimulator of interferon response cGAMP interactor 1)
- TRIM32 (tripartite motif containing 32)
- USP33 (ubiquitin specific peptidase 33)
- WDR45 (WD repeat domain 45)
- WIPI1 (WD repeat domain, phosphoinositide interacting 1)

GO term: positive regulation of vacuole organization
Any process that activates or increases the frequency, rate or extent of a process involved in the formation, arrangement of constituent parts, or disassembly of a vacuole.
Identifier: GO:0044090
Synonyms: positive regulation of vacuole organisation
Parent terms: is a positive regulation of organelle organization; is a regulation of vacuole organization
Regulates: positively regulates vacuole organization
Child terms with annotated genes: positive regulation of lysosome organization (5); positive regulation of autophagosome assembly (20)
